# tibial muscular dystrophy

Organism: Mus musculus
Source: Rat Genome Database disease ontology annotations
Evidence codes: IAGP association of genotype and phenotype; ISO sequence orthology

A distal myopathy that is characterized by autosomal dominant inheritance of late-onset muscular dystrophy beginning in the anterior compartment of the legs that has material basis in heterozygous mutation in the gene encoding the giant skeletal muscle protein titin (TTN) on chromosome 2q31.

Genes annotated directly (1):
- Ttn (titin): IAGP from MouseDO; ISO from OMIM; ISO from ClinVar PMID:10053013; 6 more

Identifier: DOID:0111078
Synonyms: distal titinopathy; Finnish Markesbery muscular dystrophy; Finnish tibial muscular dystrophy; tardive tibial muscular dystrophy; tibial muscular dystrophies; TMD
Parent terms: is a autosomal dominant disease; is a distal myopathy
